# SCRG1

Organism: Homo sapiens
Source: miEAA, NPInter mature

microRNAs (22):
- hsa-miR-125b-2-3p
- hsa-miR-1297
- hsa-miR-138-1-3p
- hsa-miR-140-3p
- hsa-miR-151a-3p
- hsa-miR-183-3p
- hsa-miR-186-3p
- hsa-miR-200c-3p
- hsa-miR-26a-2-3p
- hsa-miR-26b-3p
- hsa-miR-302b-3p
- hsa-miR-302d-3p
- hsa-miR-3143
- hsa-miR-3148
- hsa-miR-376a-5p
- hsa-miR-4305
- hsa-miR-499a-3p
- hsa-miR-511-5p
- hsa-miR-548c-3p
- hsa-miR-550a-3p
- hsa-miR-556-3p
- hsa-miR-606
